Organism: Drosophila melanogaster
Source: Alliance of Genome Resources curated wild-type expression

Genes expressed here (8):
- mir-iab-8 (mir-iab-8 stem loop): (embryonic stage 14, RNA in situ) PMID:18172163; (embryonic stage 11, RNA in situ) PMID:18172160
- al (aristaless): (embryonic stage 13, RNA in situ) PMID:8098308
- lncRNA:iab8 (long non-coding RNA:iab8): (embryonic stage 8, RNA in situ) PMID:18172161; (embryonic stage 7, RNA in situ) PMID:18172161; 12 more
- rpr (reaper): (embryonic stage 12, RNA in situ) PMID:12711543
- jing (jing): (embryonic stage, RNA in situ) PMID:8104141
- Abd-B (Abdominal B): (embryonic stage, immunohistochemistry) PMID:12223408
- tsh (teashirt): (embryonic stage 10, immunohistochemistry) PMID:10637630
- ems (empty spiracles): (embryonic stage 11, in situ reporter) PMID:8094700; (dorsal closure stage, in situ reporter) PMID:8094700; 7 more

Structure: embryonic abdominal segment 8
Any abdominal segment 8 of the embryo.
Identifier: FBbt:00000180
Parent terms: is a abdominal segment 8; is a embryonic terminal segment
